# V cell(WBbt:0008597)

Organism: Caenorhabditis elegans
Source: WormEnrichr library Anatomic Associations WormBase 2018
Set type: genes associated with an anatomical structure

Genes (26):
- cam-1 (Tyrosine-protein kinase receptor cam-1)
- cdh-3 (Cadherin-3)
- ceh-13 (Homeobox protein ceh-13)
- ceh-16 (Homeobox protein engrailed-like ceh-16)
- ceh-20 (Homeobox protein ceh-20)
- cki-1 (Cyclin-dependent kinase inhibitor 1)
- cye-1 (G1/S-specific cyclin-E)
- daf-3 (Smad protein daf-3)
- dpy-19 (C-mannosyltransferase dpy-19)
- egl-18 (Putative transcription factor egl-18)
- kcnl-2 (Calmodulin-binding domain-containing protein)
- lin-17 (Frizzled-4)
- lin-22 (Helix-loop-helix protein lin-22)
- lin-39 (Homeobox protein lin-39)
- nhr-168 (Nuclear Hormone Receptor family)
- nhr-25 (Nuclear hormone receptor family member nhr-25)
- pax-1 (Paired box protein 1 homolog)
- pax-3 (Paired box protein 3 homolog)
- peb-1 (FLYWCH-type zinc finger-containing protein peb-1)
- plx-1 (Sema domain-containing protein)
- pry-1 (Axin-like protein pry-1)
- rnt-1 (Runt-related transcription factor rnt-1)
- scc-1 (Sister chromatid cohesion protein 1)
- sox-2 (HMG box domain-containing protein;Transcription factor sox-2)
- vab-1 (Ephrin receptor 1)
- ztf-6 (Zinc finger protein ztf-6)
